Organism: Rattus norvegicus
Source: Gene Ontology annotations
Aspect: molecular function
Evidence codes: IBA biological aspect of ancestor; IDA direct assay; IEA electronic annotation; ISO sequence orthology; ISS sequence or structural similarity

Genes annotated directly (2):
- Tph1: enables, IDA PMID:12354109; IEA; IBA; ISO
- Tph2: enables, IEA; ISS; IBA; ISO

GO term: tryptophan 5-monooxygenase activity
Catalysis of the reaction: L-tryptophan + tetrahydrobiopterin + O2 = 5-hydroxy-L-tryptophan + 4-alpha-hydroxytetrahydrobiopterin + H2O.
Identifier: GO:0004510
Synonyms: L-tryptophan hydroxylase activity
Parent terms: is a oxidoreductase activity, acting on paired donors, with incorporation or reduction of molecular oxygen, reduced pteridine as one donor, and incorporation of one atom of oxygen
